Organism: Homo sapiens
Source: Harmonizome dataset GO Biological Process Annotations 2023
Set type: biological process
Association: gene-biological process associations from curated gene annotations
Measurement: association by literature curation

Genes (40):
- ACTL6A (actin like 6A)
- OGT (O-linked N-acetylglucosamine (GlcNAc) transferase)
- MORF4L2 (mortality factor 4 like 2)
- JADE1 (jade family PHD finger 1)
- YEATS4 (YEATS domain containing 4)
- MSL3 (MSL complex subunit 3)
- KANSL3 (KAT8 regulatory NSL complex subunit 3)
- PHF20 (PHD finger protein 20)
- MSL1 (MSL complex subunit 1)
- KAT5 (lysine acetyltransferase 5)
- TRRAP (transformation/transcription domain associated protein)
- DMAP1 (DNA methyltransferase 1 associated protein 1)
- EPC1 (enhancer of polycomb 1)
- ACTL6B (actin like 6B)
- KAT8 (lysine acetyltransferase 8)
- BRD8 (bromodomain containing 8)
- MEAF6 (MYST/Esa1 associated factor 6)
- WDR5 (WD repeat domain 5)
- MCRS1 (microspherule protein 1)
- ACTB (actin beta)
- KAT7 (lysine acetyltransferase 7)
- VPS72 (vacuolar protein sorting 72 homolog)
- MORF4L1 (mortality factor 4 like 1)
- RUVBL2 (RuvB like AAA ATPase 2)
- MBTD1 (mbt domain containing 1)
- MRGBP (MRG domain binding protein)
- HCFC1 (host cell factor C1)
- JADE2 (jade family PHD finger 2)
- NAA40 (N-alpha-acetyltransferase 40, NatD catalytic subunit)
- MSL2 (MSL complex subunit 2)
- KANSL1 (KAT8 regulatory NSL complex subunit 1)
- MSL3B (MSL complex subunit 3B)
- JADE3 (jade family PHD finger 3)
- ING4 (inhibitor of growth family member 4)
- EP400 (E1A binding protein p400)
- KANSL2 (KAT8 regulatory NSL complex subunit 2)
- RUVBL1 (RuvB like AAA ATPase 1)
- ING5 (inhibitor of growth family member 5)
- ING3 (inhibitor of growth family member 3)
- EPC2 (enhancer of polycomb 2)

Gene set: histone H4 acetylation
The modification of histone H4 by the addition of an acetyl group. (Gene Ontology, GO_0043967)
Link: http://amigo.geneontology.org/amigo/term/GO_0043967
